GO term: translation release factor activity
Species: Schizosaccharomyces pombe
Database: Gene Ontology annotations
Description: Involved in catalyzing the release of a nascent polypeptide chain from a ribosome.
Identifier: GO:0003747
Parent terms: is a translation termination factor activity
Child terms with annotated genes: translation release factor activity, codon specific (1); translation release factor activity, codon nonspecific (1)
Aspect: molecular function
Evidence codes: EXP inferred from experiment; IC inferred by curator; IEA electronic annotation; IGI genetic interaction; ISS sequence or structural similarity; NAS non-traceable author statement

Genes annotated directly (7):
- erf1 (cytoplasmic translation release factor class I eRF1): contributes to, EXP PMID:19417105 | enables, IEA
- pth3 (peptide release factor): enables, IEA
- pth4 (translation release factor): enables, EXP PMID:23892058; IEA
- mrf1 (peptide chain release factor): enables, IEA; ISS
- sup35 (eRF3-like class 2 translation release factor sup35): contributes to, EXP PMID:19417105; IGI with SGD:S000002579 PMID:9701287 | enables, IEA
- hbs1 (translation release factor complex GTPase subunit): enables, IC
- dom34 (translation release factor eRF1 family protein): enables, IC

Complexes and other annotated entities (1):
- ERF1-ERF3 translation termination complex: enables, NAS PMID:19417105
